# regulation of chromatin organization

Organism: Nakaseomyces glabratus CBS 138
Source: Gene Ontology annotations
Aspect: biological process
Evidence codes: IMP mutant phenotype

Any process that modulates the frequency, rate or extent of chromatin organization.

Genes annotated directly (1):
- ADA2 (chromatin-binding transcription regulator ADA2): acts upstream of or within, IMP PMID:36715154

Further genes annotated to more specific terms (3):
- CAGL0I03344g
- CAGL0J03696g
- CAGL0K05071g

Identifier: GO:1902275
Synonyms: regulation of chromatin organisation; regulation of establishment or maintenance of chromatin architecture
Parent terms: is a regulation of cellular component organization
Regulates: regulates chromatin organization
Child terms with annotated genes: regulation of heterochromatin organization (3); positive regulation of chromatin organization (1)
